Organism: Homo sapiens
Source: ChEA3, GTEx co-expression library
Content: the 300 genes whose expression follows the factor's most closely across GTEx samples

Co-expressed genes (300):
ZNF335, PLA2G4B, C1orf35, DDX56, AFG3L1P, RHOT2, PIDD1, TELO2, MUTYH, HINFP, LEMD2, ZNF133, CXXC1, YJU2B, CENPT, FCSK, GTF3C5, ULK3, FAAP100, ANKZF1, TUBGCP6, PRKRIP1, ZNF276, RAD9A, ZNF767P,
CNOT3, CLASRP, ATAD3B, RBM10, ANAPC2, PTPN23, TSEN54, ZNF414, BICRA, SNRNP70, ZFAND2B, ATG16L1, USP20, UNK, XAB2, PRR14, ZNF250, MZF1, WASH2P, FBXL6, KMT5C, EME2, SPSB3, USP21, JMJD7,
AKAP8L, ATG4B, PRR12, DDX51, RCE1, PIP4P1, EDC4, MEN1, BRAT1, ZNF7, KDM4B, VPS28, MAU2, LY6G5B, GIGYF1, AP1G2, ZNF446, LTO1, SELENOO, LINC01089, TMEM259, NELFA, TPRA1, IP6K2, TRMT2A,
FZR1, ZNF282, CIAO3, HPS4, WDR33, LRRC45, VPS16, CACTIN, RAD51-AS1, TOP3B, SPOUT1, PLEKHG5, TSC2, HEATR5A, INO80B, PLCH2, TNFRSF25, ZNF862, CENATAC, CCNL2, TEPSIN, ATP13A1, TUBGCP2, MAP2K7, ZNF875,
AXIN1, AP5Z1, CUL9, ILKAP, SFI1, EMC2, DPH7, PCIF1, TARBP2, SAFB, ABCC10, NEURL4, NDOR1, RPS6KB2, CDK3, UPF1, INTS11, PI4KB, AKT2, TMEM147-AS1, RXRB, PHRF1, PCGF3, SPG7, COQ4,
EXOC5, CLK2, DCAF15, UBTF, MIGA2, ADCK5, CCDC57, NAPA, NPIPB5, MARCHF9, FAM193B, RCAN3, SYNE4, NFRKB, DRG2, ZNF316, MHENCR, DDX31, NUBP2, TRIM62, GMEB2, CAPN10, TRAPPC14, DMAP1, IDUA,
CC2D1A, ZNF211, PRKCZ-AS1, RNF31, DVL2, PPOX, CDC42BPG, INTS15, WFIKKN1, WASHC1, ZNF692, NXF1, VPS33B, NEIL1, UCKL1, MTERF4, PCNX3, PLEKHD1, SLC35H1, PRPF3, WBP1, ZBTB48, AGAP6, CROCC, CAPN15,
SRCAP, ZSWIM8, NSUN5P1, OSBPL2, TSNARE1, MIB2, CABIN1, POLM, XRCC3, WDR59, OSGEP, TMEM175, P2RY11, ZNF384, C10orf95-AS1, DDX39B, EIF2B5, TRIM11, LRSAM1, METTL25B, WDR24, MTG2, GGA3, SF1, RBCK1,
KAT8, KANSL1, ERGIC2, MMS19, SLC66A1, KLHL17, KDM5C, DNAJC15, NVL, PMS2P3, MAMDC4, RAB40C, ARL6IP5, SSH3, DNASE1L2, BRICD5, HCN3, FAM13A-AS1, PGAP3, LENG8, CHKB, CAPZA2, ZNF789, TAFAZZIN, ARFGAP2,
MARK2, MRNIP, ZNF512B, GOLIM4, NUP85, SYTL1, CLK3, PPP1R37, RTEL1, LRRC14, D2HGDH, MAML1, FHIP2B, BRF1, PFDN4, DUS1L, SZT2, GPATCH1, FASTK, AIDA, ZNF786, RIC3, MAEA, SH2B1, ATF6B,
PAXIP1-DT, CDAN1, TCHP, CDK5RAP1, UBALD1, CDK10, TOP6BL, STRCP1, RGL2, NPEPL1, ACBD6, KRI1, IRF3, SETD4, UNKL, ING4, PQBP1, GOLGA8A, HAUS5, DGCR8, CCAR2, KDM4C, CARMIL3, CIRBP, RANBP10,
SART1, ING5, HECTD4, ZNF783, MAN1B1, CEP95, PRANCR, TMUB2, DIDO1, HDAC3, RING1, PAXX, RABEP2, ZBTB17, SFSWAP, RTL10, U2AF1L4, SPINT1-AS1, AGPS, RRP7BP, RECQL5, BRD1, MAPK8IP3, FBRSL1, PICK1

Transcription factor: E4F1 (E4F transcription factor 1)
